UPF3A
Homo sapiens, Enrichr library BioPlex 2017

Set type: proteins that physically interact with the named protein or belong to its complex
Resource: http://bioplex.hms.harvard.edu/

Genes (12):
CA1, HBA2, AGGF1, LONP1, APOA1, CDK5RAP3, CASC3, RNPS1, ALB, HBB, HBD, SERPINA1
